GO term: MHC class I peptide loading complex
Species: Macaca mulatta
Database: Gene Ontology annotations
Description: A large, multisubunit complex which consists of the MHC class I-beta 2 microglobulin dimer, the transporter associated with antigen presentation (TAP), tapasin (an MHC-encoded membrane protein), the chaperone calreticulin and the thiol oxidoreductase ERp57. Functions in the assembly of peptides with newly synthesized MHC class I molecules.
Identifier: GO:0042824
Synonyms: peptide-loading complex
Parent terms: is a membrane protein complex; is a endoplasmic reticulum protein-containing complex; part of endoplasmic reticulum membrane
Child terms with annotated genes: TAP complex (3); Tapasin-ERp57 complex (1)
Aspect: cellular component
Evidence codes: IBA biological aspect of ancestor; IEA electronic annotation

Genes annotated directly (5):
- TAPBP (TAP binding protein): part of, IEA; IBA
- CALR (calreticulin): part of, IEA
- MAMU-DOB (major histocompatibility complex, class II, DO beta): part of, IEA; IBA
- PSMB8 (proteasome 20S subunit beta 8): part of, IEA
- B2M (beta-2-microglobulin): part of, IEA

Further genes annotated to more specific terms (1):
TAP2
